Organism: Drosophila melanogaster
Source: FlyEnrichr library GO Biological Process GeneRIF
Set type: genes linked to the term through PubMed papers that mention both

Genes (27):
Cdk1, Cenp-C, cN-IIIB, CycG, Dd, dock, Dscam1, E(spl)m8-HLH, flfl, Fmr1, gnu, hpo, InR, Mps1, mus101, ninaE, par-1, png, Pp1-87B, Ptp61F, Ptp69D, sav, sds22, sli, Top2,
trp, wdb

Gene set: peptidyl-N-phospho-arginine dephosphorylation (GO:0098628)
